Cell type: Astrocyte, Striatum
Species: Mus musculus
Database: CellMarker 2.0
Cell Ontology: CL:0000127
Papers: Diet-induced weight loss in obese/diabetic mice normalizes glucose metabolism and promotes functional recovery after stroke. Cardiovascular diabetology 2021 (PMID 34937562) | Cell-Type-Specific Gene Expression Profiling in Adult Mouse Brain Reveals Normal and Disease-State Signatures. Cell reports 2019 (PMID 30811995)
Tissue: Striatum
Condition: normal

Marker genes (6):
- Glul (glutamate-ammonia ligase): experiment (PMID 30811995)
- Aldh1l1 (aldehyde dehydrogenase 1 family, member L1): experiment (PMID 30811995)
- Slc1a2 (solute carrier family 1 (glial high affinity glutamate transporter), member 2): experiment (PMID 30811995)
- Slc1a3 (solute carrier family 1 (glial high affinity glutamate transporter), member 3): experiment (PMID 30811995)
- Aqp4 (aquaporin 4): experiment (PMID 30811995)
- Gfap (glial fibrillary acidic protein): experiment (PMID 30811995)
